Disease: INTELLECTUAL DEVELOPMENTAL DISORDER WITH LANGUAGE IMPAIRMENT AND EARLY-ONSET DOPA-RESPONSIVE DYSTONIA-PARKINSONISM
Species: Rattus norvegicus
Database: Rat Genome Database disease ontology annotations
Description: This disease is a neurodevelopmental disorder characterized by global developmental delay affecting motor, cognitive, and speech domains apparent in early childhood or infancy. Most patients also show movement abnormalities, often hypotonia early in the disease course with later development of dopa-responsive dystonia or parkinsonism
Identifier: DOID:9006288
Synonyms: IDLDP; NR4A2-RELATED CONDITION
Parent terms: is a early-onset Parkinson's disease; is a intellectual disability; is a Language Development Disorders
Evidence codes: ISO sequence orthology

Genes annotated directly (1):
- Nr4a2 (nuclear receptor subfamily 4, group A, member 2): ISO from OMIM; ISO from ClinVar PMID:23066323
